Curated Gene Ontology annotations of one organism
Evidence codes: IPI physical interaction

identical protein binding (molecular function, GO:0042802)
- P02213 (Globin-1): enables, IPI with UniProtKB:P02213 PMID:16684887; enables, IPI with UniProtKB:P02213 PMID:22171006

Organism: Anadara inaequivalvis
